GO term: negative regulation of toll-like receptor signaling pathway
Species: Danio rerio
Database: Gene Ontology annotations
Description: Any process that stops, prevents, or reduces the frequency, rate, or extent of toll-like receptor signaling pathway.
Identifier: GO:0034122
Synonyms: negative regulation of TLR signaling pathway; negative regulation of toll-like receptor signalling pathway
Parent terms: is a negative regulation of immune system process; is a negative regulation of signal transduction; is a regulation of toll-like receptor signaling pathway
Regulates: negatively regulates toll-like receptor signaling pathway
Child terms with annotated genes: negative regulation of MyD88-independent toll-like receptor signaling pathway (1)
Aspect: biological process
Evidence codes: IBA biological aspect of ancestor; IEA electronic annotation; IMP mutant phenotype; ISS sequence or structural similarity

Genes annotated directly (4):
- lgr4 (leucine rich repeat containing G protein-coupled receptor 4): involved in, ISS
- otud4 (OTU deubiquitinase 4): involved in, IBA; IEA
- rnf115b (ring finger protein 115b): involved in, IBA
- usp4 (ubiquitin specific peptidase 4): acts upstream of or within, IMP PMID:22262844

Further genes annotated to more specific terms (1):
- sarm1 (sterile alpha and TIR motif containing 1)
